# plectin

Organism: Homo sapiens
Source: Harmonizome dataset GeneRIF Biological Term Annotations
Set type: biological term
Association: gene-biological term associations from literature-supported statements describing functions of genes
Measurement: association by literature curation

Genes (16):
- ACTN2 (actinin alpha 2)
- CXCR4 (C-X-C motif chemokine receptor 4)
- DSP (desmoplakin)
- DST (dystonin)
- FUS (FUS DNA/RNA binding protein)
- GFAP (glial fibrillary acidic protein)
- ITGB3 (integrin subunit beta 3)
- ITGB4 (integrin subunit beta 4)
- KRT14 (keratin 14)
- KRT18 (keratin 18)
- KRT5 (keratin 5)
- PLEC (plectin)
- PPL (periplakin)
- PRKCD (protein kinase C delta)
- RACK1 (receptor for activated C kinase 1)
- VIM (vimentin)
